Relations of Homo sapiens SCG3 in curated interaction databases, through Pathway Commons

SCG3 interacts with CHGA (HPRD) [PMID 12388744]; CTH (IntAct/BioGRID) [PMID 28514442, 33961781]; DNM1L (IntAct/DIP/BioGRID) [PMID 18330356]; FAM20C (IntAct) [PMID 22582013]; IRGQ (IntAct/BioGRID) [PMID 28514442, 33961781]; LYN (BioGRID) [PMID 23503679]; MAPT (IntAct/BioGRID) [PMID 26269332]; MRE11 (IntAct/BioGRID) [PMID 28514442]; NCAM2 (IntAct) [PMID 35914814]; NRIP1 (IntAct) [PMID 35914814]; SDCBP (IntAct/BioGRID) [PMID 32296183]; TPM2 (IntAct/BioGRID) [PMID 28514442].